Curated gene-disease associations, DisGeNET
Organism: Homo sapiens

MENTAL RETARDATION, AUTOSOMAL RECESSIVE 47: FMN2
MENTAL RETARDATION, AUTOSOMAL RECESSIVE 48: SLC6A17
MENTAL RETARDATION, AUTOSOMAL RECESSIVE 49: GPT2
MENTAL RETARDATION, AUTOSOMAL RECESSIVE 5: NSUN2
MENTAL RETARDATION, AUTOSOMAL RECESSIVE 50: EDC3
MENTAL RETARDATION, AUTOSOMAL RECESSIVE 51: HNMT
MENTAL RETARDATION, AUTOSOMAL RECESSIVE 52: LMAN2L
MENTAL RETARDATION, AUTOSOMAL RECESSIVE 53: PIGG
MENTAL RETARDATION, AUTOSOMAL RECESSIVE 54: TNIK
MENTAL RETARDATION, AUTOSOMAL RECESSIVE 55: PUS3
MENTAL RETARDATION, AUTOSOMAL RECESSIVE 56: ZC3H14
MENTAL RETARDATION, AUTOSOMAL RECESSIVE 57: MBOAT7
MENTAL RETARDATION, AUTOSOMAL RECESSIVE 58: ELP2
MENTAL RETARDATION, AUTOSOMAL RECESSIVE 59: IMPA1
MENTAL RETARDATION, AUTOSOMAL RECESSIVE 6: GRIK2
MENTAL RETARDATION, AUTOSOMAL RECESSIVE 60: TAF13, HTT
MENTAL RETARDATION, AUTOSOMAL RECESSIVE 63: CAMK2A
MENTAL RETARDATION, AUTOSOMAL RECESSIVE 64: LINGO1
MENTAL RETARDATION, AUTOSOMAL RECESSIVE 65: KDM5B
MENTAL RETARDATION, AUTOSOMAL RECESSIVE 66: C12orf4
MENTAL RETARDATION, AUTOSOMAL RECESSIVE 7: TUSC3
MENTAL RETARDATION, EPILEPTIC SEIZURES, HYPOGONADISM AND HYPOGENITALISM, MICROCEPHALY, AND OBESITY (disorder): EIF2S3
MENTAL RETARDATION, X-LINKED 100: KIF4A
MENTAL RETARDATION, X-LINKED 101: MID2
MENTAL RETARDATION, X-LINKED 102: DDX3X
MENTAL RETARDATION, X-LINKED 103: KLHL15
MENTAL RETARDATION, X-LINKED 104: FRMPD4
MENTAL RETARDATION, X-LINKED 105: USP27X
MENTAL RETARDATION, X-LINKED 106: OGT
MENTAL RETARDATION, X-LINKED 107: CXorf56
MENTAL RETARDATION, X-LINKED 12: THOC2
MENTAL RETARDATION, X-LINKED 15: CLCN4
MENTAL RETARDATION, X-LINKED 3: HCFC1
MENTAL RETARDATION, X-LINKED 31: HSD17B10
MENTAL RETARDATION, X-LINKED 34 (disorder): IL1RAPL1
MENTAL RETARDATION, X-LINKED 35: THOC2
MENTAL RETARDATION, X-LINKED 41: GDI1
MENTAL RETARDATION, X-LINKED 61: RLIM
MENTAL RETARDATION, X-LINKED 72: RAB39B
MENTAL RETARDATION, X-LINKED 78: IQSEC2
